positive regulation of endoplasmic reticulum tubular network organization
Bos taurus, Gene Ontology annotations

Any process that activates or increases the frequency, rate or extent of endoplasmic reticulum tubular network organization.

Identifier: GO:1903373
Synonyms: positive regulation of endoplasmic reticulum tubular network organisation; positive regulation of ER tubular network organisation; positive regulation of ER tubular network organization; up regulation of endoplasmic reticulum tubular network organisation; up regulation of endoplasmic reticulum tubular network organization; up regulation of ER tubular network organisation
Parent terms: is a positive regulation of organelle organization; is a regulation of endoplasmic reticulum tubular network organization
Regulates: positively regulates endoplasmic reticulum tubular network organization
Aspect: biological process
Evidence codes: IEA electronic annotation

Genes annotated directly (3):
- RAB3GAP1 (RAB3 GTPase activating protein catalytic subunit 1): involved in, IEA
- RAB3GAP2 (RAB3 GTPase activating non-catalytic protein subunit 2): involved in, IEA
- LNPK (lunapark, ER junction formation factor): involved in, IEA
